Organism: Drosophila melanogaster
Source: Gene Ontology annotations
Aspect: molecular function
Evidence codes: IBA biological aspect of ancestor; IEA electronic annotation; ISS sequence or structural similarity

Genes annotated directly (2):
- Acadvl: enables, IEA; ISS; IBA
- Egm (Enigma): enables, ISS

GO term: very-long-chain fatty acyl-CoA dehydrogenase activity
Catalysis of the reaction: a very-long-chain 2,3-saturated fatty acyl-CoA + H+ + oxidized [electron-transfer flavoprotein] = a very-long-chain (2E)-enoyl-CoA + reduced [electron-transfer flavoprotein]. A very long-chain fatty acid has an aliphatic tail containing more than 22 carbons.
Identifier: GO:0017099
Synonyms: very long-chain-acyl-CoA dehydrogenase activity; very-long-chain acyl-CoA dehydrogenase activity
Parent terms: is a acyl-CoA dehydrogenase activity
